Organism: Canis lupus familiaris
Source: Gene Ontology annotations
Aspect: molecular function
Evidence codes: IEA electronic annotation

Genes annotated directly (2):
- IL6R: contributes to, IEA
- IL6ST (interleukin 6 cytokine family signal transducer): enables, IEA

GO term: interleukin-6 receptor activity
Combining with interleukin-6 and transmitting the signal from one side of the membrane to the other to initiate a change in cell activity.
Identifier: GO:0004915
Synonyms: IL-6 receptor activity; IL-6R
Parent terms: is a cytokine receptor activity
